# autophagy

Organism: Macaca mulatta
Source: Gene Ontology annotations
Aspect: biological process
Evidence codes: IBA biological aspect of ancestor; IDA direct assay; IEA electronic annotation; IMP mutant phenotype

The cellular catabolic process in which cells digest cellular materials, such as organelles and other macromolecular constituents, or non-self materials such as intracellular pathogens. Autophagy serves to provide essential nutrients under conditions of cellular stress; or can remodel intracellular structures during cell differentiation.

Genes annotated directly (7):
- ATG7 (autophagy related 7): involved in, IMP PMID:25127057; IEA
- TRIM5 (tripartite motif containing 5): involved in, IDA PMID:25127057; IEA
- SQSTM1 (sequestosome 1): involved in, IMP (causally upstream of negative regulation of viral genome replication) PMID:25127057; IEA
- EVA1A (eva-1 homolog A, regulator of programmed cell death): involved in, IBA
- BECN1 (beclin 1): involved in, IMP PMID:25127057; IEA
- NRBF2 (nuclear receptor binding factor 2): involved in, IEA; IBA
- C19H19orf12 (chromosome 19 C19orf12 homolog): involved in, IBA; IEA

Genes annotated directly: involved in, IEA (58):
- ABCB6 (ATP binding cassette subfamily B member 6)
- AMBRA1 (autophagy and beclin 1 regulator 1)
- ANXA7 (annexin A7)
- ATG10 (autophagy related 10)
- ATG101 (autophagy related 101)
- ATG12 (autophagy related 12)
- ATG13 (autophagy related 13)
- ATG2A (autophagy related 2A)
- ATG2B (autophagy related 2B)
- ATG3 (autophagy related 3)
- ATG4A (autophagy related 4A cysteine peptidase)
- ATG4B (autophagy related 4B cysteine peptidase)
- ATG4C (autophagy related 4C cysteine peptidase)
- ATG4D (autophagy related 4D cysteine peptidase)
- ATG5 (autophagy related 5)
- ATG9A (autophagy related 9A)
- ATG9B (autophagy related 9B)
- ATP13A2 (ATPase cation transporting 13A2)
- BCAS3 (BCAS3 microtubule associated cell migration factor)
- BECN2 (beclin 2)
- C9orf72 (C9orf72-SMCR8 complex subunit)
- CHMP2A (charged multivesicular body protein 2A)
- CHMP2B (charged multivesicular body protein 2B)
- CHMP4B (charged multivesicular body protein 4B)
- CHMP4C (charged multivesicular body protein 4C)
- CHMP5 (charged multivesicular body protein 5)
- CHMP6 (charged multivesicular body protein 6)
- CHMP7 (charged multivesicular body protein 7)
- DNM2 (dynamin 2)
- F7C0Z6
- GBA1 (glucosylceramidase beta 1)
- ITGB4 (integrin subunit beta 4)
- LAMP2 (lysosomal associated membrane protein 2)
- MAP1LC3C (microtubule associated protein 1 light chain 3 gamma)
- RAB1A (RAB1A, member RAS oncogene family)
- RAB24 (RAB24, member RAS oncogene family)
- RB1CC1 (RB1 inducible coiled-coil 1)
- S100A8 (S100 calcium binding protein A8)
- S100A9 (S100 calcium binding protein A9)
- SCARB2 (scavenger receptor class B member 2)
- SYT11 (synaptotagmin 11)
- TBC1D5 (TBC1 domain family member 5)
- TECPR1 (tectonin beta-propeller repeat containing 1)
- TP53 (tumor protein p53)
- TRAPPC4 (trafficking protein particle complex subunit 4)
- TRIM17 (tripartite motif containing 17)
- ULK1 (unc-51 like autophagy activating kinase 1)
- ULK2 (unc-51 like autophagy activating kinase 2)
- ULK3 (unc-51 like kinase 3)
- UVRAG (UV radiation resistance associated)
- VCP (valosin containing protein)
- VMP1 (vacuole membrane protein 1)
- VPS11 (VPS11 core subunit of CORVET and HOPS complexes)
- VPS39 (VPS39 subunit of HOPS complex)
- VPS51 (VPS51 subunit of GARP complex)
- VTI1A (vesicle transport through interaction with t-SNAREs 1A)
- WDR45 (WD repeat domain 45)
- WIPI1 (WD repeat domain, phosphoinositide interacting 1)

Further genes annotated to more specific terms (146):
- VPS13C (vacuolar protein sorting 13 homolog C)
- RUBCNL (rubicon like autophagy enhancer)
- RAB7A (RAB7A, member RAS oncogene family)
- CALCOCO2 (calcium binding and coiled-coil domain 2)
- VPS41 (VPS41 subunit of HOPS complex)
- UBQLN2 (ubiquilin 2)
- UFC1 (ubiquitin-fold modifier conjugating enzyme 1)
- STING1 (stimulator of interferon response cGAMP interactor 1)
- LGALS8 (galectin 8)
- LOC702827 (gamma-aminobutyric acid receptor-associated protein)
- PIK3R4 (phosphoinositide-3-kinase regulatory subunit 4)
- VPS13A (vacuolar protein sorting 13 homolog A)
- LOC716637 (putative E3 ubiquitin-protein ligase RNF144A-A)
- RAB1B (RAB1B, member RAS oncogene family)
- TRIM32 (tripartite motif containing 32)
- RAB33A (RAB33A, member RAS oncogene family)
- CHMP4A (charged multivesicular body protein 4A)
- ACBD5 (acyl-CoA binding domain containing 5)
- RAB2A (RAB2A, member RAS oncogene family)
- STAM2 (signal transducing adaptor molecule 2)
- CISD2 (CDGSH iron sulfur domain 2)
- UFL1 (UFM1 specific ligase 1)
- PJVK (pejvakin)
- CLU (clusterin)
- PLEKHM1 (pleckstrin homology and RUN domain containing M1)
- VAMP8 (vesicle associated membrane protein 8)
- SNF8 (SNF8 subunit of ESCRT-II)
- YKT6 (YKT6 v-SNARE homolog)
- FUNDC1 (FUN14 domain containing 1)
- TMEM41B (transmembrane protein 41B)
- VPS37C (VPS37C subunit of ESCRT-I)
- UBQLN1 (ubiquilin 1)
- MAP1LC3A (microtubule associated protein 1 light chain 3 alpha)
- VPS18 (VPS18 core subunit of CORVET and HOPS complexes)
- CLEC16A (C-type lectin domain containing 16A)
- A0A5F8A6J7
- DNAJC16 (DnaJ heat shock protein family (Hsp40) member C16)
- AUP1 (AUP1 lipid droplet regulating VLDL assembly factor)
- UBXN6 (UBX domain protein 6)
- STX17 (syntaxin 17)
- ATP6V0A4 (ATPase H+ transporting V0 subunit a4)
- WIPI2 (WD repeat domain, phosphoinositide interacting 2)
- RUFY4 (RUN and FYVE domain containing 4)
- RAB33B (RAB33B, member RAS oncogene family)
- NBR1 (NBR1 autophagy cargo receptor)
- YOD1 (YOD1 deubiquitinase)
- RAB23 (RAB23, member RAS oncogene family)
- LOC697670 (endosome/lysosome-associated apoptosis and autophagy regulator 1)
- VPS13D (vacuolar protein sorting 13 homolog D)
- MFSD8 (major facilitator superfamily domain containing 8)
- WDFY3 (WD repeat and FYVE domain containing 3)
- UFM1 (ubiquitin fold modifier 1)
- RAB19 (RAB19, member RAS oncogene family)
- NIPSNAP3A (nipsnap homolog 3A)
- RAB3GAP2 (RAB3 GTPase activating non-catalytic protein subunit 2)
- VPS28 (VPS28 subunit of ESCRT-I)
- UBAC2 (UBA domain containing 2)
- BNIP3 (BCL2 interacting protein 3)
- A0A1D5QK65
- TMEM74 (transmembrane protein 74)
- PEX5 (peroxisomal biogenesis factor 5)
- LRBA (LPS responsive beige-like anchor protein)
- VPS33A (VPS33A core subunit of CORVET and HOPS complexes)
- STAM (signal transducing adaptor molecule)
- SNX14 (sorting nexin 14)
- ATM (ATM serine/threonine kinase)
- CHMP1B (charged multivesicular body protein 1B)
- PLAA (phospholipase A2 activating protein)
- AP4M1 (adaptor related protein complex 4 subunit mu 1)
- DDRGK1 (DDRGK domain containing 1)
- NIPSNAP1 (nipsnap homolog 1)
- EMC6 (ER membrane protein complex subunit 6)
- WDR45B (WD repeat domain 45B)
- RETREG2 (reticulophagy regulator family member 2)
- SPATA18 (spermatogenesis associated 18)
- OGT (O-linked N-acetylglucosamine (GlcNAc) transferase)
- LOC700142 (endosome/lysosome-associated apoptosis and autophagy regulator 1)
- VAMP7 (vesicle associated membrane protein 7)
- F7HI62
- VPS4B (vacuolar protein sorting 4 homolog B)
- TCIRG1 (T cell immune regulator 1, ATPase H+ transporting V0 subunit a3)
- GABARAPL2 (GABA type A receptor associated protein like 2)
- NIPSNAP3B (nipsnap homolog 3B)
- TP53INP2 (tumor protein p53 inducible nuclear protein 2)
- ATG16L1 (autophagy related 16 like 1)
- OPTN (optineurin)
- TSG101 (tumor susceptibility 101)
- HDAC6 (histone deacetylase 6)
- HDAC10 (histone deacetylase 10)
- RAB39A (RAB39A, member RAS oncogene family)
- EI24 (EI24 autophagy associated transmembrane protein)
- FBXO7 (F-box protein 7)
- PEX2 (peroxisomal biogenesis factor 2)
- LOC114669717 (ras-related protein Rab-1B)
- VTI1B (vesicle transport through interaction with t-SNAREs 1B)
- IRGQ (immunity related GTPase Q)
- VPS37A (VPS37A subunit of ESCRT-I)
- PINK1 (PTEN induced kinase 1)
- CLN3 (CLN3 lysosomal/endosomal transmembrane protein, battenin)
- VPS25 (vacuolar protein sorting 25 homolog)
- PIP4K2A (phosphatidylinositol-5-phosphate 4-kinase type 2 alpha)
- PIK3C3 (phosphatidylinositol 3-kinase catalytic subunit type 3)
- UBA5 (ubiquitin like modifier activating enzyme 5)
- SNX30 (sorting nexin family member 30)
- GABARAP (GABA type A receptor-associated protein)
- F6TSW2
- TOM1 (target of myb1 membrane trafficking protein)
- SNX7 (sorting nexin 7)
- LOC716188
- PHB2 (prohibitin 2)
- TP53INP1 (tumor protein p53 inducible nuclear protein 1)
- HSPA8 (heat shock protein family A (Hsp70) member 8)
- ATP6V0A2 (ATPase H+ transporting V0 subunit a2)
- SPART (spartin)
- VPS37B (VPS37B subunit of ESCRT-I)
- VPS16 (VPS16 core subunit of CORVET and HOPS complexes)
- GABARAPL1 (GABA type A receptor associated protein like 1)
- RETREG3 (reticulophagy regulator family member 3)
- ATG14 (autophagy related 14)
- TM9SF1 (transmembrane 9 superfamily member 1)
- ATP6V0A1 (ATPase H+ transporting V0 subunit a1)
- PIP4K2B (phosphatidylinositol-5-phosphate 4-kinase type 2 beta)
- NIPSNAP2 (nipsnap homolog 2)
- TRAF6 (TNF receptor associated factor 6)
- A0A1D5QXT5
- FBXL4 (F-box and leucine rich repeat protein 4)
- ATG16L2 (autophagy related 16 like 2)
- ZFYVE1 (zinc finger FYVE-type containing 1)
- STX1B (syntaxin 1B)
- RETREG1 (reticulophagy regulator 1)
- GAA (alpha glucosidase)
- PACS2 (phosphofurin acidic cluster sorting protein 2)
- WDR81 (WD repeat domain 81)
- ARHGAP26 (Rho GTPase activating protein 26)
- SMURF1 (SMAD specific E3 ubiquitin protein ligase 1)
- EIF2S1 (eukaryotic translation initiation factor 2 subunit alpha)
- ATP2A2 (ATPase sarcoplasmic/endoplasmic reticulum Ca2+ transporting 2)
- ARFIP2 (ADP ribosylation factor interacting protein 2)
- RAB2B (RAB2B, member RAS oncogene family)
- MFN2 (mitofusin 2)
- FUNDC2 (FUN14 domain containing 2)
- PRKN (parkin RBR E3 ubiquitin protein ligase)
- RIMOC1 (RAB7A interacting MON1-CCZ1 complex subunit 1)
- PDZD8 (PDZ domain containing 8)
- MAP1LC3B (microtubule associated protein 1 light chain 3 beta)
- CHMP3 (charged multivesicular body protein 3)

Identifier: GO:0006914
Parent terms: is a catabolic process; is a process utilizing autophagic mechanism
Child terms with annotated genes: autophagy of mitochondrion (66); macroautophagy (181); microautophagy (20); autophagy of peroxisome (14); chaperone-mediated autophagy (3); protein targeting to vacuole involved in autophagy (6); crinophagy (1)
